LINC00557
Homo sapiens, Enrichr library lncHUB lncRNA Co-Expression

Set type: genes whose expression correlates most with the named gene across public RNA-seq samples
Resource: https://amp.pharm.mssm.edu/lnchub/

Genes (100):
- ABCA13 (ATP binding cassette subfamily A member 13)
- ABCC5 (ATP binding cassette subfamily C member 5)
- ACAP2 (ArfGAP with coiled-coil, ankyrin repeat and PH domains 2)
- ACKR3 (atypical chemokine receptor 3)
- ACTL6A (actin like 6A)
- ADAM17 (ADAM metallopeptidase domain 17)
- ADAM23 (ADAM metallopeptidase domain 23)
- ADH7 (alcohol dehydrogenase 7 (class IV), mu or sigma polypeptide)
- AKR1C1 (aldo-keto reductase family 1 member C1)
- ALOX15 (arachidonate 15-lipoxygenase)
- ANKUB1 (ankyrin repeat and ubiquitin domain containing 1)
- ARTN (artemin)
- ASB3 (ankyrin repeat and SOCS box containing 3)
- ATP11B (ATPase phospholipid transporting 11B (putative))
- ATP2B1 (ATPase plasma membrane Ca2+ transporting 1)
- B4GALT4 (beta-1,4-galactosyltransferase 4)
- BCL6 (BCL6 transcription repressor)
- CD9 (CD9 molecule)
- CLDND1 (claudin domain containing 1)
- CPOX (coproporphyrinogen oxidase)
- CTNND2 (catenin delta 2)
- DCUN1D1 (defective in cullin neddylation 1 domain containing 1)
- DDR1 (discoidin domain receptor tyrosine kinase 1)
- DIP2B (DIP2 acetate--CoA ligase B (putative))
- DIPK2A (divergent protein kinase domain 2A)
- DVL3 (dishevelled segment polarity protein 3)
- EIF2B5 (eukaryotic translation initiation factor 2B subunit epsilon)
- EIF4G1 (eukaryotic translation initiation factor 4 gamma 1)
- FAM131A (family with sequence similarity 131 member A)
- FAXC (failed axon connections homolog, metaxin like GST domain containing)
- FBXO27 (F-box protein 27)
- FEZ1 (fasciculation and elongation protein zeta 1)
- FGFBP2 (fibroblast growth factor binding protein 2)
- FXR1 (FMR1 autosomal homolog 1)
- GCLC (glutamate-cysteine ligase catalytic subunit)
- GFAP (glial fibrillary acidic protein)
- GOLIM4 (golgi integral membrane protein 4)
- GPM6B (glycoprotein M6B)
- GSTA4 (glutathione S-transferase alpha 4)
- HEPACAM (hepatic and glial cell adhesion molecule)
- HEY1 (hes related family bHLH transcription factor with YRPW motif 1)
- IQCJ-SCHIP1 (IQCJ-SCHIP1 readthrough)
- JAKMIP2 (janus kinase and microtubule interacting protein 2)
- KLHL24 (kelch like family member 24)
- LRRC4 (leucine rich repeat containing 4)
- LRRC8A (leucine rich repeat containing 8 VRAC subunit A)
- LSG1 (large 60S subunit nuclear export GTPase 1)
- MAGEF1 (MAGE family member F1)
- MAP3K13 (mitogen-activated protein kinase kinase kinase 13)
- MARK1 (microtubule affinity regulating kinase 1)
- MCF2L2 (MCF.2 cell line derived transforming sequence-like 2)
- MFN1 (mitofusin 1)
- MTMR1 (myotubularin related protein 1)
- NCBP2 (nuclear cap binding protein subunit 2)
- NFE2L2 (NFE2 like bZIP transcription factor 2)
- NKAIN2 (sodium/potassium transporting ATPase interacting 2)
- NRCAM (neuronal cell adhesion molecule)
- NTRK2 (neurotrophic receptor tyrosine kinase 2)
- OPA1 (OPA1 mitochondrial dynamin like GTPase)
- OTX1 (orthodenticle homeobox 1)
- P2RY1 (purinergic receptor P2Y1)
- PARL (presenilin associated rhomboid like)
- PCYT1A (phosphate cytidylyltransferase 1A, choline)
- PCYT1B (phosphate cytidylyltransferase 1B, choline)
- PDCD10 (programmed cell death 10)
- PFN2 (profilin 2)
- PGAP1 (post-GPI attachment to proteins inositol deacylase 1)
- PIGX (phosphatidylinositol glycan anchor biosynthesis class X)
- PKP1 (plakophilin 1)
- PRKX (protein kinase cAMP-dependent X-linked catalytic subunit)
- PSAT1 (phosphoserine aminotransferase 1)
- PSMD2 (proteasome 26S subunit ubiquitin receptor, non-ATPase 2)
- QKI (QKI, KH domain containing RNA binding)
- RAB6B (RAB6B, member RAS oncogene family)
- RASSF9 (Ras association domain family member 9)
- RFX4 (regulatory factor X4)
- RGMA (repulsive guidance molecule BMP co-receptor a)
- RIT1 (Ras like without CAAX 1)
- RNF13 (ring finger protein 13)
- RNF168 (ring finger protein 168)
- SCHIP1 (schwannomin interacting protein 1)
- SENP2 (SUMO specific peptidase 2)
- SLC1A3 (solute carrier family 1 member 3)
- SLC35G1 (solute carrier family 35 member G1)
- SLC9A9 (solute carrier family 9 member A9)
- SOX2 (SRY-box transcription factor 2)
- SOX21 (SRY-box transcription factor 21)
- SPAST (spastin)
- STARD7 (StAR related lipid transfer domain containing 7)
- TBCCD1 (TBCC domain containing 1)
- TENM4 (teneurin transmembrane protein 4)
- TMEM116 (transmembrane protein 116)
- TMEM14A (transmembrane protein 14A)
- TMEM44 (transmembrane protein 44)
- TP63 (tumor protein p63)
- VANGL2 (VANGL planar cell polarity protein 2)
- VPS8 (VPS8 subunit of CORVET complex)
- XXYLT1 (xyloside xylosyltransferase 1)
- YEATS2 (YEATS domain containing 2)
- ZNF639 (zinc finger protein 639)
